Factor: RORA (RAR related orphan receptor A)
Species: Homo sapiens
Database: GTRD 20.06
Method: at least one ChIP-seq meta-cluster of the factor in the promoter, -1000 to +100 bp from the transcription start site

Bound genes (276):
AAR2, AC012313.9, AC090971.5, ADAP2, ADPRHL1, AHCYL1, AHR, AHSA1, AL353708.3, AL360012.1, ALDH18A1, ALG10, ALG3, ANKS4B, ARHGAP1, ATF7, ATF7-NPFF, ATF7IP, ATP5PF, ATP6V1G2, ATP6V1G2-DDX39B, ATXN2, BANF1, BIRC2, BMS1,
BRF2, C12orf76, C2CD2L, CALM2, CASC2, CCDC97, CCNA2, CDC123, CDC50A, CDK12, CENPP, CFL1P1, CLRN3, COPS4, COX16, CSDE1, CSTF2T, CSTPP1, CUL4A, DCP1A, DHRS7B, DMAP1, DNAJC2, DPAGT1, DSG1-AS1,
ECE2, EIF1AD, EIF3F, EIF5B, ELP3, ENPP3, ENSG00000203497, ENSG00000228737, ENSG00000250299, ENSG00000253133, ENSG00000255508, ENSG00000258017, ENSG00000259522, ENSG00000267001, ENSG00000269590, ENSG00000272888, ENSG00000276302, EPM2AIP1, EPS8, ERCC1, FAM228B, FANCM, FEM1B, FKBP3, GABPA,
GANC, GAS5, GEMIN2, GFM2, GIN1, GNPDA2, GOLGA3, GPBP1L1, GSTA9P, GSTCD, GTF3C3, GTPBP3, H2BC13, H2BC9, H3C7, H4C16, HDAC8, HEMK1, HIGD2A, HMGN2, HSD17B2, HSPA9, HYCC2, IFT56, IFTAP,
INO80B, INO80B-WBP1, INTS12, INTS5, IPO4, IQCH, ISY1, ISY1-RAB43, ITSN2, KCTD10, KIAA0586, KIF22, LIMA1, LINC-PINT, LINC02453, LOC100507250, LOC127814295, LSM5, LURAP1L-AS1, MAN2C1, MARCOL, MAT2B, MCAT, MCEE, MED23,
METTL15, METTL16, MIR1245A, MIR17HG, MITD1, MLH1, MLLT3, MNAT1, MPHOSPH10, MPLKIP, MRPL1, MRPL13, MRPL30, MRPL48, MRPS31P5, MTBP, MTMR4, MTOR, NDUFAF1, NDUFB3, NDUFC2, NDUFC2-KCTD14, NFKBIL1, NGRN, NKAP,
NKAPD1, NLN, NME1, NME1-NME2, NOL8, NOP16, NOSIP, NR1H2, NSA2, NSL1, NUBPL, NUDCD3, NUDT5, NUF2, NUP107, NUP153, NXT2, PCID2, PCLAF, PCM1, PEMT, PFKM, PHF14, PIH1D2, PIWIL2,
PLEKHM3, PNISR, POMP, PPIP5K2, PRRG2, PSMC2, PSME2P3, PTPRO, RAB18, RBM27, RBM27-POU4F3, RBM28, RGS5, RN7SL382P, RNF145, RNU11, RNU7-27P, RPL27, RPS18, RPS7, RRM1, RTTN, RUVBL1, SBDSP1, SEC31A,
SENP1, SF3B6, SLC1A3, SLC27A5, SLC39A3, SLC4A1AP, SMG7, SMG7-AS1, SMG8, SMIM20, SNORD65, SNRNP27, SNX13, SRSF7, SSPN, STX18, STX18-AS1, SUGCT, SUPT7L, TACO1, TAF1D, TARS2, TATDN3, TBC1D19, TEFM,
THADA, TIMM29, TIMM9, TMEM101, TMEM128, TMEM222, TMEM230, TMEM69, TMEM87A, TMIGD1, TNPO3, TOR1AIP1, TPI1P2, TRIP4, TTC23, TUT1, TXN2, TXNDC9, UBE3B, UFC1, UMPS, UQCC1, UQCC6, USP30, USP54,
UTP3, VIPAS39, VPS25, VPS51, VPS52, VTI1A, WDR24, WDR83, WDR83OS, YIPF2, YJU2, ZC3HC1, ZDHHC6, ZFAND6, ZMYND12, ZNF165, ZNF205, ZNF213-AS1, ZNF408, ZNF490, ZNF561, ZNF561-AS1, ZNF580, ZNF581, ZNF791,
ZSCAN26
